# Calcium Ion Transport Into Cytosol (GO:0060402)

Organism: Homo sapiens
Source: Enrichr library GO Biological Process 2026
Set type: genes annotated to a Gene Ontology biological process
Resource: http://www.geneontology.org/

Genes (9):
CACNA2D1, JPH4, RYR2, JPH2, JPH3, CACNB3, SLC8A1, JPH1, CACNA1C
